# Moyamoya Disease 6 with Achalasia

Organism: Rattus norvegicus
Source: Rat Genome Database disease ontology annotations
Evidence codes: ISO sequence orthology

Genes annotated directly (1):
- Gucy1a1 (guanylate cyclase 1 soluble subunit alpha 1): ISO from OMIM; ISO from ClinVar PMID:25741868

Identifier: DOID:9007087
Synonyms: GUCY1A1-RELATED CONDITION; MOYAMOYA 6 WITH ACHALASIA; Moyamoya disease 6 with or without achalasia; MYMY6
Parent terms: is a Moyamoya disease; is a achalasia
